core TFIIH complex portion of holo TFIIH complex
Saccharomyces cerevisiae S288C, Gene Ontology annotations

The core TFIIH complex when it is part of the general transcription factor TFIIH.

Identifier: GO:0000438
Synonyms: SSL2-core TFIIH complex portion of holo TFIIH complex
Parent terms: is a transcription factor TFIIH core complex; part of transcription factor TFIIH holo complex
Aspect: cellular component
Evidence codes: IBA biological aspect of ancestor

Genes annotated directly (1):
- SSL1 (TFIIH/NER complex subunit SSL1): part of, IBA
